Organism: Arabidopsis thaliana
Source: miEAA, miRBase Seed family mature

microRNAs (1):
ath-miR5650

microRNA set: UGUUUUG
